Gene list: lhcgr
Organism: Homo sapiens
Source: Harmonizome dataset GeneRIF Biological Term Annotations
Set type: biological term
Association: gene-biological term associations from literature-supported statements describing functions of genes
Measurement: association by literature curation
luteinizing hormone/choriogonadotropin receptor. This gene encodes the receptor for both luteinizing hormone and choriogonadotropin. This receptor belongs to the G-protein coupled receptor 1 family, and its activity is mediated by G proteins which activate adenylate cyclase. Mutations in this gene result in disorders of male secondary sexual character development, including familial male precocious puberty, also known as testotoxicosis, hypogonadotropic hypogonadism, Leydig cell adenoma with precocious puberty, and male pseudohermaphtoditism with Leydig cell hypoplasia. [provided by RefSeq, Jul 2008] (NCBI Entrez Gene Database, 3973)

Genes (10):
AMH APOE CYP17A1 DENND1A ESR1 ESR2 FSHR LHCGR MIR513A1 MIR513A2
